# PMC2816010__F6

Organism: Homo sapiens
Source: Harmonizome dataset PFOCR Pathway Figure Associations 2024
Set type: pathway
Association: protein-pathway associations extracted from figures in published literature
Measurement: association by literature curation

Effect of dasatinib on the BCR-ABL signaling pathway (Pathway Figure Optical Character Recognition, )

Genes (12):
GAB2, CBL, EIF4B, CRK, MEF2C, SRC, MYC, PTS, BCL2, BCLAF1, BCR, ATF2

Study: PMC2816010
Link: https://pfocr.wikipathways.org/figures/PMC2816010__F6.html
